Ferroptosis drivers, FerrDb: gene and evidence
Organism: Homo sapiens
Each line gives the evidence, then the gene.

CDC27 accelerated RSL3-induced ferroptosis in neuroblastoma cells [CDC27 promotes ODC1, ODC1 promotes Ferroptosis; validated; PMID 35242701] -> CDC27
Circ_0000190 overexpression inhibited the proliferation, migration and invasion and promoted Erastin- or ras selective lethal 3 (RSL3)-mediated ferroptosis in GC cells [Circ_0000190 inhibits MiR-382-5p, MiR-382-5p inhibits Ferroptosis; validated; PMID 35037032] -> Circ_0000190
PRMT4 promotes ferroptosis to aggravate doxorubicin-induced cardiomyopathy via inhibition of the Nrf2/GPX4 pathway [CARM1 inhibits NRF2, NRF2 promotes GPX4, GPX4 inhibits Ferroptosis; validated; PMID 35383293] -> CARM1
Exosomal miR-142-3p induces ferroptosis of M1 macrophages through targeted regulation of SLC3A2 [MIR142 inhibits SLC3A2, SLC3A2 inhibits Ferroptosis; validated; PMID 35706810] Our findings indicated that miR-142-3p promoted HBV-infected M1-type macrophage ferroptosis through SLC3A2, affecting the production of GSH, MDA, and Fe2+ and accelerating the development of HCC [MIR142 inhibits SLC3A2, SLC3A2 inhibits Ferroptosis; validated; PMID 35557596] -> MIR142
Mechanistically we find that NUAK2 suppresses the expression of GPX4 at the RNA level and enhances ferroptosis triggered by GPX4 inhibitors in a manner independent of its kinase activity [NUAK2 inhibits GPX4, GPX4 inhibits Ferroptosis; validated; PMID 35523770] -> NUAK2
A low dose of Aβ1-40 induces ferroptosis in pericytes [APP promotes Ferroptosis; validated; PMID 35619150] -> APP
HPCAL1 promotes ferroptosis through interaction with CDH2 [HPCAL1 inhibits CDH2, CDH2 inhibits Ferroptosis; validated; PMID 35403545] -> HPCAL1
ICA69 aggravates ferroptosis causing septic cardiac dysfunction via STING trafficking [ICA1 promotes STING, STING promotes Ferroptosis; validated; PMID 35397620] -> ICA1
Conversely, MCU KO inhibited ferroptosis induced by cystine-deprivation (Fig. S6D) [MCU promotes Ferroptosis; validated; PMID 35413105] Furthermore, MCUA_KD increases melanoma cell resistance to immunotherapies and ferroptosis [MCU promotes Ferroptosis; deduced; PMID 36156348] -> MCU
Overexpression of WT CD147 but Not Its Glycosylation Mutant Aggravated TAC-Induced Myocardial Oxidative Stress and Ferroptosis [BSG promotes ACSL4, ACSL4 promotes Ferroptosis, BSG promotes NOX1, NOX1 promotes Ferroptosis, BSG inhibits GPX4, GPX4 inhibits Ferroptosis, BSG inhibits FTH1, FTH1 inhibits Ferroptosis; validated; PMID 35096272] -> BSG
Inhibition of neuronal PTRF decreases autophagy, lipid peroxidation, and ferroptosis via PLA2G4A in neuronal cells after I/R injury [CAVIN1 promotes PLA2G4A, PLA2G4A promotes Ferroptosis; validated; PMID 35547748] -> CAVIN1
In the current study, miR-27a upregulates ferroptosis to aggravate cerebral ischemia-reperfusion injury by SLC7A11 [MIR27A inhibits SLC7A11, SLC7A11 inhibits Ferroptosis; validated; PMID 36456793] MiR-27a promoted ferroptosis in ischemic stroke through inhibiting Nrf2 [MiR-27a inhibits Nrf2, Nrf2 inhibits Ferroptosis; validated; PMID 36180007] -> MIR27A
CircSCN8A suppresses malignant progression and induces ferroptosis in non-small cell lung cancer by regulating miR-1290/ACSL4 axis [CircSCN8A inhibits miR-1290, miR-1290 inhibits ACSL4,  ACSL4 promotes Ferroptosis; validated; PMID 36482742] -> CircSCN8A
TMEM164 promotes ferroptosis by activating autophagy [TMEM164 inhibits GPX4, GPX4 inhibits Ferroptosis; validated; PMID 35947500] We independently verified that TMEM164-null (sgTMEM164) 786-O human renal cell carcinoma cells show greatly reduced sensitivity to ferroptosis induction by the GPX4 inhibitors ML210 and RSL3 [TMEM164 promotes Ferroptosis; validated; PMID 36782012] TMEM164 promotes ferroptosis in LUAD cells [TMEM164 promotes Ferroptosis; validated; PMID 39392409] -> TMEM164
The above data confirmed that ferroptosis is aggravated after ischemia-reperfusion and that NLRP3 deficiency inhibits ferroptosis in mice after ischemic stroke [NLRP3 inhibits NRF2, NRF2 inhibits Ferroptosis; validated; PMID 36435361] In conclusion, pharmaceutical inhibition of NLRP3 by MCC950 attenuates I/R-induced neuronal ferroptosis, possibly by reducing ROS accumulation [NLRP3 promotes Ferroptosis; validated; PMID 36581063] Nlrp3 Knockout Attenuates Renal Ferroptosis in S-AKI Mice Induced by LPS [NLRP3 promotes Ferroptosis; validated; PMID 37759588] In summary, our findings produce the evidence that knocking down of NLRP3 effectively protect against HG-induced H9C2 cardiac cells injury by inhibiting pyroptosis and ferroptosis, further, there is a crosstalk between these two cell death forms through NLRP3 [NLRP3 promotes Ferroptosis; validated; PMID 38987672] -> NLRP3
The inhibition of P2RX7 reduced HUVECs ferroptosis after OGD/R with high glucose in vitro [P2RX7 promotes ERK1/2, ERK1/2 promotes P53, P53 inhibits SLC7A11, SLC7A11 promotes GPX4, GPX4 inhibits Ferroptosis; validated; PMID 36282438] -> P2RX7
Downregulation of DDIT4 ameliorates abnormal behaviors in autism by inhibiting ferroptosis via the PI3K/Akt pathway [DDIT4 inhibits (PI3K/Akt), (PI3K/Akt) inhibits Ferroptosis; validated; PMID 36528956] Downregulation of DDIT4 ameliorates abnormal behaviors in autism by inhibiting ferroptosis via the PI3K/Akt pathway [DDIT4 inhibits (PI3K/Akt), (PI3K/Akt) inhibits Ferroptosis; validated; PMID 36528956] -> DDIT4
PDIA1 inhibition results in resistance to ferroptosis, and downregulation of UHRF1 impacts DNA repair pathways resulting in the accumulation of DNA damage induced by Top-II inhibitors ultimately leading to apoptosis [P4HB promotes SLC7A11, SLC7A11 inhibits Ferroptosis; validated; PMID 36654750] PDIA1 inhibition protects cells from ferroptosis, but on the other hand, leads to downregulation of UHRF1 which in turn negatively impacts DNA repair pathways leading to increased sensitivity of tumor cells to Top-II inhibitors and eventually cell death through apoptosis [P4HB inhibits SLC7A11, SLC7A11 inhibits Ferroptosis; validated; PMID 36654750] -> P4HB
TNFAIP1 knockdown inhibited ferroptosis via activation of the Nrf2 signaling pathway in OGD/R-injured PC12 cells [TNFAIP1 inhibits NRF2, NRF2 inhibits Ferroptosis; validated; PMID 36561622] -> TNFAIP1
SEC24B knockout prevents ferroptosis in microglia [SEC24B promotes Ferroptosis; validated; PMID 36536241] -> SEC24B
It also indicated that miR-129-3p could induce ferroptosis by targeting SLC7A11 to regulate the SLC7A11/GPX4 pathway [MIR129-1 inhibits SLC7A11, SLC7A11 promotes GPX4, GPX4 inhibits Ferroptosis; deduced; PMID 36436380] -> MIR129-1
It also indicated that miR-129-3p could induce ferroptosis by targeting SLC7A11 to regulate the SLC7A11/GPX4 pathway [MIR129-2 inhibits SLC7A11, SLC7A11 promotes GPX4, GPX4 inhibits Ferroptosis; deduced; PMID 36436380] Next, we confirmed that miR-129-2-3p promoted the LPS-induced polarization of M1 phenotype in macrophages via the detection of Arg-1 and iNOS levels; miR-129-2-3p promoted the LPS-induced ferroptosis in macrophages [MIR129-2 inhibits SMAD3, SMAD3 promotes GPX4, GPX4 inhibits Ferroptosis; validated; PMID 37926174] -> MIR129-2
TRIM59 promotes steatosis and ferroptosis in non-alcoholic fatty liver disease via enhancing GPX4 ubiquitination [TRIM59 inhibits GPX4, GPX4 inhibits Ferroptosis; validated; PMID 36417114] -> TRIM59
In summary, our findings demonstrated that TIPE2 deficiency inhibits T-cell production of IFN-γ to reduce ferroptosis in allografts by restraining lipid peroxidation [TNFAIP8L2 promotes IFNG,  IFNG inhibits (MEK1/2-ERK1/2), (MEK1/2-ERK1/2) inhibits Ferroptosis; validated; PMID 36216021] -> TNFAIP8L2
In this study, we performed luciferase reporter and RIP analysis to confirm that circRPPH1 acts as an miR-375 sponge to increase SLC7A11 expression, and thus triggering ferroptosis [circRPPH1 inhibits  (miR-375/SLC7A11),  (miR-375/SLC7A11) inhibits ferroptosis; validated; PMID 36190453] -> circRPPH1
